Organism: Homo sapiens
Source: miEAA, miRTarBase mature

microRNAs (1):
hsa-miR-335-5p

microRNA set: PCDHGA8
